Transcription factor: ZNF705B (zinc finger protein 705B)
Species: Homo sapiens
Database: ChEA3 tissue library, upper GI
Content: genes co-expressed with the factor in samples of this tissue

Co-expressed genes (300):
FAM90A10, DNAJC8P1, RP11-536P16.8, PPP4R3C, AC012493.1, CST13P, NMD3P2, HES3, RP5-1051D14.2, EDDM3DP, RP11-208G20.2, ART2BP, WBP1LP1, OR8J2, RP11-505P4.5, RP11-321E2.7, TREML5P, AL022345.10, RP11-275O4.4, JCHAINP1, RP11-593F5.1, MARK2P14, RP11-316J7.4, CTD-2538G9.3, RP11-361A23.3,
IGLJ4, OR5H3P, PIP5K1P2, CTD-2206N4.5, OR5G4P, CTBP2P3, FCF1P9, DUX4L21, RP11-76H14.5, CALCP, MAGEB6B, RP5-998N21.3, ZNF847P, CT476828.1, CT476828.10, CT476828.12, CT476828.13, CT476828.14, CT476828.15, CT476828.16, CT476828.17, CT476828.18, CT476828.19, CT476828.2, CT476828.23,
CT476828.24, CT476828.25, CT476828.3, CT476828.4, CT476828.6, CT476828.7, CT476828.8, CT476828.9, RP11-554D14.1, WBP1LP12, AC006328.9, CRYGB, KRTAP10-5, AC079809.2, OSBPL9P3, KB-288A10.19, PDLIM1P3, PPP1R12BP1, IZUMO1R, USP9YP2, RP11-252P18.1, RP11-59K5.1, BUD31P1, RP11-459D20.1, DNAJA1P6,
CT47B1, RP11-618I10.3, RP11-305F5.2, CTC-422A18.1, IGHV3-76, MTATP6P17, AC079780.3, OR4B1, DUX4L1, DUX4L2, DUX4L3, DUX4L5, DUX4L6, OR52K1, CTD-2323K18.3, RP11-641A6.8, TMEM167AP1, RP11-72I8.2, OR4N4, RP11-983G14.2, VDAC1P12, GLT6D1, PPP1R2P5, RP11-846F4.14, IGLV3-29,
NMTRQ-TTG12-1, CRPP1, VN1R3, RP11-38J22.2, RP11-402P6.3, RP11-402P6.4, RP11-140K17.2, IGLV8OR8-1, OR9R1P, RP11-144M17.1, RP11-146D12.5, BTF3P15, RP11-312P21.2, RP11-111G20.3, PTGES3P5, RAC1P8, OR52E4, RP11-67H24.1, RP11-603B13.1, AC009491.1, CTC-457E21.5, AC010153.3, RPL7L1P5, RP11-561N12.8, OR2S2,
HIGD1AP3, HSPE1P24, AC106901.1, FABP5P13, RP11-77P16.3, AC011998.2, RPEP2, H2AP, RP11-536P16.4, SLC25A51P2, RP11-447E20.1, RP11-1081L13.3, RP11-1149M3.2, EDDM3B, CTB-161M19.1, OR7E39P, COX11P1, OR5J2, ZNF92P1Y, CTA-369K23.1, AC092570.4, AC015849.14, RP11-485B17.10, OR9G3P, CIMIP4,
SETP15, FGFR3P6, GOLGA5P1, RP11-143N13.4, RP11-583F24.4, RP11-174E22.2, HMGA1P6, OR51R1P, TRAJ49, OR7E115P, RP11-129H15.1, OR1L6, FAM8A6P, AZGP1P2, TRAJ47, KRTAP2-1, SPTLC1P3, FAM166AP2, OR13K1P, PIGPP3, MRPL35P4, RPF2P2, RP11-346J10.3, MC3R, RP11-753E22.3,
SLX9P3, RP11-50I19.1, SLC31A1P1, CTD-2007F2.1, OR52E8, ABHD17AP9, AP006294.2, OR7E159P, NDUFA5P5, RP11-99E15.3, RP11-539D10.1, RP11-356O22.4, MROH4P, CCDC70, RP11-479A21.1, PRAMEF12, EEF1A1P37, RP5-1173P7.1, OR1D5, CYCSP11, HMGA1P7, AC009963.4, TRAJ25, RP11-158C21.3, RP11-104C4.2,
C20orf173, GRAMD4P5, MBD3L2, CYCSP51, AC024082.3, RP11-294C11.3, AC018880.2, TRAJ35, LA16C-60G3.6, RP11-312J18.7, NME1P1, ELOCP30, OR4A4P, DNM1P17, CTD-3093M3.1, RP11-485B17.3, RP11-758G22.1, RP3-344J20.3, BCAS2P3, RP11-547L9.1, CTD-2526L21.2, UBE2V1P4, OR5D14, RP11-81H14.4, RRM2P4,
AC009237.13, RP11-478L17.1, AC127391.3, MTND5P41, OR5AS1, REXO1L11P, RP11-118G23.4, CH17-132F21.4, RP11-513D4.3, RP3-389A20.2, CH17-60O17.1, RP11-144A16.4, RP1-154J13.3, RP11-312B18.1, PSAT1P4, OR2W4P, RP11-359H3.4, PPP1R2C, RP11-449D8.3, RP11-736K12.1, IGKV2D-19, RP11-80F22.8, SLC29A4P1, NTF6B, RP11-136I14.3,
RP11-404J24.1, RP11-719C20.1, CTD-2062O1.1, IGLV11-55, RP11-93B21.1, DNM1P50, OR11H6, MRPS36P5, ZCCHC13, RP11-1252D15.1, SEMG2, RP11-252O18.2, RP11-19N8.6, VN1R104P, CXADRP1, FUNDC2P3, RP11-154D9.1, RP11-179H18.8, ZNF736P7Y, RP11-174C7.3, SCGB1C1, PRYP1, IGHV1OR15-6, ENSAP3, PTP4A1P7,
CYCSP49, HIGD1AP4, RP11-393M18.5, YY1P2, ZNF736P10Y, XGY1, RP11-822E23.5, GRPEL2P3, SS18L2P1, RP11-848D3.4, ACTR3P3, COTL1P1, CEACAMP8, GS1-542M4.3, UBE2WP1, ATP5PBP4, CTB-14A14.2, MRPS31P1, IGLVIV-59, RP11-340M11.1, MED28P4, RP11-962G15.2, MTCYBP11, AC023347.2, RP11-1137G4.5
